ribonucleoprotein granule
Canis lupus familiaris, Gene Ontology annotations

A non-membranous macromolecular complex containing proteins and translationally silenced mRNAs. RNA granules contain proteins that control the localization, stability, and translation of their RNA cargo. Different types of RNA granules (RGs) exist, depending on the cell type and cellular conditions.

Identifier: GO:0035770
Synonyms: mRNP granule; RNP granule
Parent terms: is a intracellular membraneless organelle; is a supramolecular complex
Child terms with annotated genes: cytoplasmic ribonucleoprotein granule (186); nuclear ribonucleoprotein granule (330)
Aspect: cellular component
Further genes annotated only to more specific terms: 502
Evidence codes: IBA biological aspect of ancestor; IEA electronic annotation; ISS sequence or structural similarity

Genes annotated directly (1):
- TDRD7 (tudor domain containing 7): located in, ISS

Genes annotated directly: located in, IEA (9):
DHX30, RPUSD4, HNRNPL, GRSF1, FASTK, RPUSD3, FASTKD5, TRUB2, DDX28

Genes annotated directly: is active in, IBA | located in, IEA (4):
- FASTKD1 (FAST kinase domains 1)
- FASTKD2 (FAST kinase domains 2)
- FASTKD4 (FASTK mitochondrial RNA regulator 4)
- FASTKD3 (FAST kinase domains 3)
